regulation of shoot system development
Arabidopsis thaliana, Gene Ontology annotations

Any process that modulates the frequency, rate or extent of shoot development.

Identifier: GO:0048831
Synonyms: regulation of shoot development
Parent terms: is a regulation of developmental process
Regulates: regulates shoot system development
Child terms with annotated genes: regulation of flower development (172)
Aspect: biological process
Evidence codes: IBA biological aspect of ancestor; IEA electronic annotation; IGI genetic interaction; IMP mutant phenotype

Genes annotated directly (12):
- WOL (CHASE domain containing histidine kinase protein): acts upstream of or within, IMP PMID:16361392 | involved in, IEA
- SLY2 (F-box family protein): acts upstream of or within, IGI with SLY1 PMID:21163960
- AT1G72180 (Leucine-rich receptor-like protein kinase family protein): involved in, IGI with XIP1 PMID:25324386
- AT2G35612 (copper amine oxidase family protein): involved in, IMP PMID:24179096
- HK2 (histidine kinase 2): acts upstream of or within, IMP PMID:16361392
- BMY2 (beta-amylase 2): acts upstream of or within, IMP PMID:21487098 | involved in, IBA
- HK3 (histidine kinase 3): acts upstream of or within, IMP PMID:16361392
- AT2G23440 (uncharacterized protein): involved in, IMP PMID:24179096
- XIP1 (Leucine-rich repeat transmembrane protein kinase family protein): involved in, IGI with AT1G72180 PMID:25324386
- ATPI4K ALPHA (Phosphatidylinositol 3- and 4-kinase family protein): acts upstream of or within, IMP PMID:34010411
- BAM7 (beta-amylase 7): acts upstream of or within, IMP PMID:21487098 | involved in, IBA
- AT1G59835 (DNA-directed RNA polymerase II subunit RPB1-like protein): involved in, IMP PMID:24179096

Further genes annotated to more specific terms (170):
SUF4, LIF2, PHP, J3, AT5G06110, COI1, TFL1, AT1G63820, AT2G33350, LUH, SKB1, VIP5, AGL6, CPD, COL4, AT1G22610, SEU, AGAL2, FWA, MAF5, EMF2, ELF8, RAV1, MNP, AT5G54340,
HST, JMJ14, CYP71, SEC, ZFP8, AGL28, AT3G01890, ARF2, SVP, AT1G14170, CML23, FLK, GAS41, MET1, QKY, ELF3, PTL, CO, ACLA-1, AGL20, SPL3, CUL3, PFT1, SDG25, AT2G46670,
AT5G24240, COL3, ELF4, AT5G54360, RVE2, VGT1, VIP4, CHC1, ENP, BRI1, NUA, COL5, GLK2, AT5G60800, ASML2, FPF1, GNC, FPA, AGL42, FCA, MSI1, MYB17, PRMT4B, LFY, AT1G04500,
BOA, EFS, VRN1, AT4G17810, NPY4, AT5G59990, ARP6, FRI, JAG, HEN4, COL1, MAF4, HUA2, CLF, PIN1AT, BBX30, AT3G24870, LATE, AT3G24880, PAN, SUC9, AT1G80940, TFIIS, ELF7, LUG,
AT4G27900, AGL72, EMF1, TCH2, FYPP3, AGL8, MAF1, SIZ1, ATC, AT5G54350, AT3G11450, SEF, NPY5, BBX32, CAL, AT2G28090, AGL18, AT5G10625, MYB13, FKF1, AT5G15270, FTIP1, WNK8, CRY2, LSU4,
AGL15, ATX1, CLV2, EIP9, ELF9, GPRI1, TFL2, CIB5, COL2, FD, PRMT4A, VIP3, MEE27, ESD4, CIB1, AT5G27880, NPY3, PGI1, CRN, NAC089, FLP1, FIE, AFO, BBX31, UGT87A2,
ULT1, EDM2, AT5G53420, TAF14, MAF3, TSF, FLC, FT, AT5G65300, AGL31, CGA1, AT3G58770, PCFS4, AT1G20823, FY, AT5G41380, KNU, HEN1, MED8, AGL71
